Organism: Homo sapiens
Source: Enrichr library lncHUB lncRNA Co-Expression
Set type: genes whose expression correlates most with the named gene across public RNA-seq samples
Resource: https://amp.pharm.mssm.edu/lnchub/

Genes (100):
AARD, ACTR3B, ADAMTS18, AHCTF1, ANP32E, ARL9, ART3, ATL2, BPI, CDK2AP1, CENPF, CT83, DESI2, DTNB, ELF5, EN1, EPHB3, EPRS1, ETV3, ETV3L, ETV6, EXO1, FBXO32, FOXC1, FTMT,
FZD7, GABRP, GASK1A, GPR156, GTPBP4, HAPLN3, HDAC2, HDGF, HORMAD1, HSPA14, IL22RA2, ILF2, IRX1, JMJD4, KCTD14, LGR6, LIN9, LMO4, LRP6, LRRC8D, MAGEB4, MEX3A, MORC2, MPZL1, MTMR12,
NFIB, NFYA, NOL10, OTX1, PADI2, PAPSS1, PDK3, PLEKHG4B, PSME4, PTCHD1, QRICH2, RAD51B, RASD2, RBM34, RIOK1, ROPN1, ROPN1B, RSU1, SEC22B, SERTAD4, SFRP1, SFT2D2, SHC4, SLC35F3, SLC43A3,
SLC5A6, SNAP47, SSRP1, STK38L, SYNCRIP, TAF4B, TAF5L, TBX19, TCF7L1, TFAP2C, TIFA, TSPYL5, TTC13, TTLL4, UBAP2L, UCK2, USP1, VASH2, VSTM5, VTCN1, WDR3, ZNF146, ZNF521, ZNF670-ZNF695, ZNF695

Gene list: KIRREL3-AS1
